microRNA set: Bilateria
Species: Homo sapiens
Database: miEAA, MirGeneDB node family precursor

microRNAs (72):
- hsa-mir-98
- hsa-mir-375
- hsa-mir-31
- hsa-mir-193a
- hsa-mir-7-3
- hsa-mir-219a-1
- hsa-let-7a-1
- hsa-mir-29b-2
- hsa-mir-216b
- hsa-mir-9-2
- hsa-mir-92b
- hsa-mir-29b-1
- hsa-mir-219a-2
- hsa-let-7b
- hsa-mir-210
- hsa-let-7f-1
- hsa-mir-133b
- hsa-mir-22
- hsa-let-7i
- hsa-mir-153-2
- hsa-mir-7-2
- hsa-mir-9-3
- hsa-let-7c
- hsa-mir-1-2
- hsa-mir-367
- hsa-mir-92a-1
- hsa-mir-92a-2
- hsa-mir-9-1
- hsa-mir-124-1
- hsa-mir-190b
- hsa-mir-429
- hsa-mir-7-1
- hsa-mir-137
- hsa-let-7a-3
- hsa-mir-183
- hsa-mir-124-2
- hsa-mir-219b
- hsa-mir-96
- hsa-mir-190a
- hsa-mir-363
- hsa-mir-34c
- hsa-mir-33a
- hsa-mir-141
- hsa-mir-365b
- hsa-mir-29a
- hsa-mir-184
- hsa-mir-34b
- hsa-mir-200b
- hsa-let-7a-2
- hsa-let-7f-2
- hsa-mir-193b
- hsa-mir-206
- hsa-mir-1-1
- hsa-mir-182
- hsa-mir-200c
- hsa-mir-449a
- hsa-mir-133a-2
- hsa-let-7e
- hsa-mir-29c
- hsa-mir-133a-1
- hsa-let-7g
- hsa-mir-200a
- hsa-mir-216a
- hsa-mir-449b
- hsa-mir-449c
- hsa-mir-365a
- hsa-mir-33b
- hsa-mir-25
- hsa-mir-34a
- hsa-let-7d
- hsa-mir-153-1
- hsa-mir-124-3
